Organism: Canis lupus familiaris
Source: Gene Ontology annotations
Aspect: molecular function
Further genes annotated only to more specific terms: 525
Evidence codes: IEA electronic annotation; ISS sequence or structural similarity

Genes annotated directly (1):
- DSG3 (desmoglein 3): enables, ISS

Genes annotated directly: enables, IEA (172):
MXI1, AHR, MYOD1, HEY1, USF3, NARS1, MSGN1, MITF, NCOA1, ID2, TWIST1, NEUROG1, LYL1, FBXW11, HIF3A, TCFL5, HAND1, HES6, NPAS1, HES7, OLIG1, SPEF2, TCF4, BTRC, HES3,
MLX, MEF2A, ADD2, ANO1, ANO5, ZBED1, ZMYM1, NSMCE1, ZBED4, MNT, HEY2, ASCL2, TCF23, NCOA3, NEUROD2, A0A8I3PVQ3, MYOG, PEF1, POLR1C, SIM1, HELT, A0A8I3PA26, ANO4, MAX, OLIG2,
ID1, GARS1, SOHLH1, TFEC, DSC2, MYCL, MEIOSIN, HES4, LOC119881714, HEYL, MYCN, CLOCK, MESP1, BMAL2, NEUROG2, E2F4, E2F6, MGA, E2F3, A0A8I3MAK4, BHLHE40, TAL1, A0A8I3PS08, ATOH1, SOHLH2,
SREBF1, RILP, MYC, USF2, NEUROD4, E2F1, SLC4A11, ANO3, NHLH1, MSC, USF1, PYCARD, TFAP4, HNF1A, GRM7, SREBF2, HPS1, HES2, E2F5, RILPL2, A0A8I3N2A5, ST13, MXD3, A0A8I3MV25, ID3,
EPAS1, MEF2B, ASCL4, BMAL1, THAP12, MEF2C, MEF2D, ASCL1, NEUROG3, E2F2, POLR2C, RILPL1, NEUROD1, AIFM1, MYF6, ZBED6, SRF, DSG2, LOC119866380, TCF21, NPAS2, NEUROD6, BHLHE22, NPAS3, TCF15,
BHLHE41, AHRR, TCF12, ANO6, HES5, MYF5, A0A8I3P514, NCOA2, HES1, ASCL5, ZBED10, MESP2, TCF3, ID4, ARNT2, TWIST2, SP100, MLXIP, TFE3, FERD3L, MXD1, SIM2, ARNT, BHLHE23, MXD4,
HIF1A, A0A8I3NSN9, FIGLA, ASMTL, PPP3CA, HAND2, MLXIPL, ATOH7, ZNF862, POLR2J, NPAS4, CCDC88C, PTF1A, ANO2, ASMT, TAL2, ANO7, STRA8, APOE, TFEB, ATOH8, TCF24

GO term: protein dimerization activity
The formation of a protein dimer, a macromolecular structure consists of two noncovalently associated identical or nonidentical subunits.
Identifier: GO:0046983
Parent terms: is a protein binding
Child terms with annotated genes: protein homodimerization activity (399); protein heterodimerization activity (198)
